testosterone 16-alpha-hydroxylase activity (GO:0008390)
Mus musculus, miEAA, GO Annotations indirect mature

microRNAs (1):
- mmu-miR-122-5p
